Organism: Candidozyma auris
Source: Gene Ontology annotations
Aspect: biological process
Evidence codes: IEA electronic annotation

Genes annotated directly (1):
- B9J08_001432: acts upstream of or within, IEA

Further genes annotated to more specific terms (11):
B9J08_002308, B9J08_001311, B9J08_000354, B9J08_001868, B9J08_002608, B9J08_004241, B9J08_002203, B9J08_000561, B9J08_004935, B9J08_004339, B9J08_001340

GO term: actomyosin contractile ring organization
A process which results in the assembly, arrangement of constituent parts, or disassembly of an actomyosin contractile ring.
Identifier: GO:0044837
Synonyms: cytokinesis, actomyosin contractile ring organization
Parent terms: is a cell cycle process; is a cortical actin cytoskeleton organization; is a actomyosin structure organization; part of cytoskeleton-dependent cytokinesis
Child terms with annotated genes: actomyosin contractile ring assembly (8); actomyosin contractile ring contraction (4); actomyosin contractile ring maturation (1)
